Organism: Mus musculus
Source: RegNetwork

Targets (691):
1600012H06Rik, 2510009E07Rik, Aadat, Abhd13, Acbd6, Actbl2, Actn4, Acvr1c, Acvr2a, Adam10, Adam19, Adam22, Adam23, Adamts8, Adcy1, Add1, Adgra2, Adgre4, Aff2, Agap1, Ago1, Agps, AI593442, Akt3, Aldob,
Amer2, Amph, Ank1, Ank2, Ankrd37, Ap1s2, Apc, Api5, Arf1, Arhgap44, Arhgef6, Arid2, Arid4a, Arid4b, Arih1, Arl8a, Armc8, Arnt, Arrdc3, Asb7, Ash1l, Atad2b, Atf2, Atg5, Atp11a,
Atp11c, Atp2b4, Atp2c1, Atrnl1, Atxn1l, Auts2, Azi2, Azin1, Azin2, Bach2, Bahcc1, Baiap2, BC031353, Bcl11a, Bcl2, Bcl2l11, Bean1, Bicd2, Bmal1, Bpnt2, Bptf, Braf, Brd1, Brd4, Brwd3,
Bsn, Btaf1, Btbd8, Btg3, Cacna1c, Cacnb4, Cadm2, Calm2, Camk2a, Cap1, Capn12, Caprin1, Carmil1, Cbfb, Cbx5, Ccdc25, Ccdc50, Ccnd2, Ccng1, Ccr5, Ccser2, Cd44, Cdc14a, Cdh10, Cdk19,
Celf6, Cenpq, Cep15, Cep97, Ckap4, Clcn3, Clint1, Cnga4, Cnksr2, Cntn4, Cntn5, Cntnap1, Colec12, Commd8, Cpeb2, Creb5, Crem, Crmp1, Crtc1, Cry1, Csnk1a1, Csnk2a2, Ctnnd2, Cxcl12, Cyria,
Cysltr1, Cyth3, D030056L22Rik, Daam1, Dach1, Dact1, Dagla, Dapk1, Dars1, Dbc1, Dcc, Dclk1, Dcp2, Ddit4, Ddost, Defb6, Desi2, Dlgap4, Dll4, Dmc1, Dmd, Dnajb11, Dnm3, Doc2a, Dock9,
Dot1l, Dpp4, Dpp6, Dpy19l1, Dpysl2, Drd5, Dtna, Dtwd1, Dtx3, Dynlt3, E2f3, Eeig1, Efhd2, Efnb2, Eif5, Elf2, Ell2, Eloc, Epha4, Ephb2, Eps8, Ero1b, Etv1, Faf1, Fam168a,
Fam168b, Fam228a, Fam76b, Fam98a, Fat3, Fbrsl1, Fbxl14, Fbxo28, Fbxo33, Fbxo9, Fbxw11, Fermt2, Fgd4, Fgfbp1, Fggy, Fhip2a, Fli1, Flrt2, Fmr1, Fndc1, Foxd1, Foxj3, Foxo3, Frmd4a, Frmd5,
Furin, Fut9, Gab1, Gabra4, Gabrb2, Gabrb3, Galnt3, Gan, Gatad2a, Gatm, Gdf10, Gdf6, Gfpt2, Git2, Glce, Gm5546, Gnai1, Gnpda2, Gphn, Gpm6a, Gpr158, Grb2, Grhl3, Grik2, Grik3,
Gtf3c3, Gxylt2, Hapln1, Hdlbp, Hectd2, Hecw1, Hecw2, Hey2, Hnrnpa1, Hnrnpa2b1, Hoxa11, Hs3st5, Hspa12a, Htatsf1, Htr1f, Htra1, Iffo2, Igf1r, Iglon5, Ikzf1, Ikzf2, Ilrun, Ing2, Ing3, Inhbb,
Ino80d, Iqck, Irf2, Irx2, Itpr1, Itsn2, Jade1, Jag1, Jak1, Jph3, Kalrn, Kank4, Kcna1, Kcna4, Kcna6, Kcnb1, Kcnc3, Kcnc4, Kcnip4, Kcnk2, Kcnk3, Kcnmb2, Kcnq4, Kcnv1, Kctd15,
Kctd9, Kdm6a, Kdm7a, Kdsr, Kif2a, Kif9, Klf6, Klf9, Klhdc2, Klhl5, Kmt5b, Kpna3, Kras, Kremen1, Krt33a, Lamc1, Lats1, Ldlrad4, Lhfp, Lhx9, Lpgat1, Lrrc57, Lsamp, Ly6c1, Ly6c2,
Ly6f, Maf, Map2k6, Map3k7, Mapk7, Mapre2, Mbnl2, Mbtd1, Mbtps1, Mdn1, Me1, Med13, Med13l, Mef2c, Mfhas1, Mia2, Mims2, Mindy1, Mob1b, Mpc1, Mpped2, Msi2, Mtdh, Mtf1, Mtf2,
Mtpn, Mycbp, Mycl, Myef2, Myh3, Myoz1, Naa15, Naa50, Nacc2, Nampt, Napg, Nav1, Nav2, Nbea, Nck1, Ncoa2, Ndst4, Nek9, Neurod1, Neurod2, Neurod4, Neurod6, Nf1, Nfatc2, Nfatc3,
Nfia, Nfib, Nfic, Nfkbid, Nhsl3, Nicn1, Nlgn1, Nol4l, Nova1, Npas3, Nptn, Nqo2, Nrep, Nrg3, Nrip1, Ntf3, Nup58, Orc4, Otud4, Otud7b, Otx2, Paip1, Pappa, Pate14, Paxbp1,
Pcdh10, Pcdh15, Pcdh8, Pcdha1, Pcdha10, Pcdha11, Pcdha12, Pcdha2, Pcdha3, Pcdha4, Pcdha5, Pcdha6, Pcdha7, Pcdha8, Pcdha9, Pcdhac1, Pcdhac2, Pcdhga1, Pcdhga10, Pcdhga11, Pcdhga12, Pcdhga2, Pcdhga3, Pcdhga4, Pcdhga5,
Pcdhga6, Pcdhga7, Pcdhga8, Pcdhga9, Pcdhgb1, Pcdhgb2, Pcdhgb4, Pcdhgb5, Pcdhgb6, Pcdhgb7, Pcdhgb8, Pcdhgc3, Pcdhgc4, Pcdhgc5, Pclo, Pcyt1b, Pde10a, Pde7a, Pdp1, Pdzd8, Peli1, Pfn2, Pgm3, Pgr, Phactr3,
Phf13, Phf3, Phip, Phkb, Phox2b, Phrf1, Piga, Pik3c2g, Pik3r1, Pip4p2, Plcb1, Plekha3, Plekha6, Plekhm1, Plpp7, Plppr4, Porcn, Ppfibp2, Ppp4r3b, Prdm16, Prdm2, Prkaa1, Prkab2, Prkar2b, Prkcb,
Prkcz, Prmt8, Procr, Prpf3, Prrc1, Ptbp1, Ptbp2, Ptgfrn, Pth, Ptpn12, Ptpn14, Ptpn3, Ptprd, Pus3, Qki, Rab11fip2, Rab12, Rab21, Rab2b, Rab3c, Rad54l2, Rai14, Rala, Ralgps2, Rap2b,
Rap2c, Rapgef2, Rasa1, Raver2, Rbak, Rbm26, Rbms3, Rcan2, Ret, Rhou, Rictor, Rnf182, Rnf19a, Rnf19b, Rnf26, Rngtt, Robo2, Rock1, Rorb, Rpl22, Rps6ka5, Rsbn1, Rtn4, Runx1t1, Runx2,
Ryr2, Ryr3, Sack1g, Sacm1l, Samsn1, Sar1b, Satb1, Sbno2, Scml2, Scn3a, Scn5a, Scn8a, Sec24a, Sema3a, Sema4f, Sema4g, Sema6d, Senp7, Septin8, Serbp1, Sertad2, Sestd1, Setd5, Sgpp1, Sh3gl2,
Sh3kbp1, Shoc2, Sirt1, Slain2, Slc25a54, Slc26a7, Slc35f4, Slc35g1, Slc4a4, Slc4a9, Slc6a15, Slc7a11, Slco3a1, Slco5a1, Slco6c1, Slitrk5, Smap1, Smarcd2, Smurf1, Socs2, Socs5, Sorbs2, Sox6, Sp3, Sp4,
Sp8, Spag4, Spata6, Spesp1, Sphk2, Spin2c, Spink5, Spint5, Spry2, Sptbn4, Srsf10, Srsf11, Ss18, Ssbp3, Stam2, Stimate, Stk4, Stmn2, Stt3a, Styk1, Sun2, Syf2, Syn1, Syncrip, Syt4,
Syt6, Syt9, Tacc1, Tacc2, Tagln3, Taok1, Tbc1d19, Tbc1d30, Tbr1, Tbx3, Tceal1, Tceal5, Tceal9, Tcerg1l, Tcf4, Tent4a, Tesk2, Tet2, Tex21, Tfpi2, Thap2, Tia1, Tlcd4, Tmc1, Tmem151b,
Tmem202, Tmsb4x, Tmub2, Tnfrsf4, Tnrc6b, Topors, Tpcn1, Tpp2, Tpx2, Tram1, Trappc10, Trappc12, Trdn, Trim63, Trp53inp2, Trps1, Tsga10, Tshz1, Tsks, Tspan2, Ttn, Ttyh3, Txlng, Txndc11, Uba1y,
Ube2e3, Ube2g1, Ube2k, Ube2t, Ube2w, Ube2z, Ubfd1, Ubl3, Ubn2, Ubqln2, Ubxn8, Uhrf2, Unc5a, Unc5c, Uncx, Unkl, Usf3, Utrn, Uty, Vac14, Vamp2, Vash2, Vcam1, Vezf1, Vkorc1l1,
Vldlr, Vps13b, Vstm2a, Wdr72, Wdr95, Wrnip1, Wwp1, Xpot, Xylt2, Yipf2, Yipf5, Yipf6, Ylpm1, Ythdc1, Ythdf3, Zbtb10, Zbtb2, Zbtb34, Zbtb43, Zc3h15, Zcchc13, Zcchc14, Zcchc2, Zcchc24, Zdhhc1,
Zdhhc13, Zdhhc6, Zeb2, Zfhx4, Zfp143, Zfp148, Zfp511, Zfp521, Zfp644, Zfp703, Zfp711, Zfp946, Zkscan1, Znhit6, Zswim2, Zzef1

Regulator: mmu-miR-448-3p
